Organism: Homo sapiens
Source: Enrichr library BioPlex 2017
Set type: proteins that physically interact with the named protein or belong to its complex
Resource: http://bioplex.hms.harvard.edu/

Genes (94):
ABHD14A, ADCK1, AHCTF1, ALG5, ANTXR1, ARV1, ATP12A, B4GALT1, B4GALT3, B4GALT5, BDH1, CAND1, CHEK1, COMMD3, DAG1, DNAAF5, ECHDC1, ECPAS, ENDOD1, ERF, GATB, GCN1, GK, GUF1, HIP1R,
HOXD13, HSD17B11, INTS12, INTS7, IPO11, JAK1, KIRREL1, KNTC1, LARP4B, LOC100507680, LRFN1, MAN1A2, MAP2K7, MCU, MELK, METTL15, MTFR1, MTNAP1, MTO1, MYO19, NAMPT, NEK6, NEK7, NOCT, ORC5,
PALD1, PHLDB3, POP4, PRKD2, PRORP, PTPMT1, PTPRF, PTPRS, RAB3B, RARS2, RBM15B, RFC4, RFC5, RICTOR, RNASEL, RPTOR, SAMD1, SDK2, SEMA4C, SENP1, SGPL1, SH3BP4, SIK2, SLC25A23, SLC25A25,
SLC25A46, SLX9, ST3GAL2, STOML1, SYMPK, TM2D3, TMED4, TNFSF9, TRAPPC5, TSHZ3, TTK, TVP23C, UCKL1, ULBP3, VPS26C, XRCC3, ZDHHC18, ZNF195, ZNHIT6

Set: IL13RA2
